Organism: Danio rerio
Source: FishEnrichr library Phenotype GeneRIF
Set type: genes linked to the term through PubMed papers that mention both

Genes (10):
- 192346
- actc2 (actin, alpha, cardiac muscle 2)
- bmp4 (bone morphogenetic protein 4)
- cemip2 (cell migration inducing hyaluronidase 2)
- crip2 (cysteine rich protein 2)
- fbn3 (fibrillin 3)
- has2 (hyaluronan synthase 2)
- npnta (nephronectin a)
- nr2f1a (nuclear receptor subfamily 2, group F, member 1a)
- tmsb4x (thymosin beta 4 X-linked)

Set: endocardial cushion formation
